Compound: nimodipine
Species: Homo sapiens
Database: DSigDB
Evidence: approved drug, ChEMBL activity

Targets (2):
- ATAD5 (ATPase family AAA domain containing 5): Potency 11577.4 nM; Potency 11582.1 nM
- NR1H4 (nuclear receptor subfamily 1 group H member 4)
